Gene list: protein processing
Species: Homo sapiens
Database: Harmonizome dataset GO Biological Process Annotations 2025
Description: Any protein maturation process achieved by the cleavage of a peptide bond or bonds within a protein. Protein maturation is the process leading to the attainment of the full functional capacity of a protein. (Gene Ontology, GO_0016485)
Link: http://amigo.geneontology.org/amigo/term/GO:0016485
Set type: biological process
Association: gene-biological process associations from curated gene annotations
Measurement: association by literature curation

Genes (116):
- F3 (coagulation factor III, tissue factor)
- PARL (presenilin associated rhomboid like)
- ATG4B (autophagy related 4B cysteine peptidase)
- F9 (coagulation factor IX)
- BACE1 (beta-secretase 1)
- AFG3L2 (AFG3 like matrix AAA peptidase subunit 2)
- FAM111A (FAM111 trypsin like peptidase A)
- ACTMAP (actin maturation protease)
- XPNPEP3 (X-prolyl aminopeptidase 3)
- SPCS3 (signal peptidase complex subunit 3)
- CASP3 (caspase 3)
- MMP14 (matrix metallopeptidase 14)
- PCSK4 (proprotein convertase subtilisin/kexin type 4)
- SEC11A (SEC11 homolog A, signal peptidase complex subunit)
- SPPL3 (signal peptide peptidase like 3)
- PRSS3 (serine protease 3)
- KLKB1 (kallikrein B1)
- METAP2 (methionyl aminopeptidase 2)
- PHEX (phosphate regulating endopeptidase X-linked)
- HOMER2 (homer scaffold protein 2)
- F7 (coagulation factor VII)
- PITRM1 (pitrilysin metallopeptidase 1)
- USP17L2 (ubiquitin specific peptidase 17 like family member 2)
- HTRA2 (HtrA serine peptidase 2)
- PCSK6 (proprotein convertase subtilisin/kexin type 6)
- CPZ (carboxypeptidase Z)
- ADAMTS3 (ADAM metallopeptidase with thrombospondin type 1 motif 3)
- C1RL (complement C1r subcomponent like)
- PCSK5 (proprotein convertase subtilisin/kexin type 5)
- KLK2 (kallikrein related peptidase 2)
- SEC11C (SEC11 homolog C, signal peptidase complex subunit)
- ADAM19 (ADAM metallopeptidase domain 19)
- PSENEN (presenilin enhancer, gamma-secretase subunit)
- CASP4 (caspase 4)
- LONP2 (lon peptidase 2, peroxisomal)
- CSTL1 (cystatin like 1)
- BACE2 (beta-secretase 2)
- GGT1 (gamma-glutamyltransferase 1)
- ADAM17 (ADAM metallopeptidase domain 17)
- C1R (complement C1r)
- OGT (O-linked N-acetylglucosamine (GlcNAc) transferase)
- PSEN2 (presenilin 2)
- CASP2 (caspase 2)
- HGFAC (HGF activator)
- TMPRSS4 (transmembrane serine protease 4)
- CLN3 (CLN3 lysosomal/endosomal transmembrane protein, battenin)
- TMPRSS2 (transmembrane serine protease 2)
- ATG4C (autophagy related 4C cysteine peptidase)
- SPG7 (SPG7 matrix AAA peptidase subunit, paraplegin)
- ADAM10 (ADAM metallopeptidase domain 10)
- CPNE1 (copine 1)
- SDE2 (spliceosome associated SDE2)
- PSEN1 (presenilin 1)
- ATG4D (autophagy related 4D cysteine peptidase)
- DDI2 (DDI proteasomal shuttling factor 2)
- HPR (haptoglobin-related protein)
- CTSL (cathepsin L)
- ADAM9 (ADAM metallopeptidase domain 9)
- ZMPSTE24 (zinc metallopeptidase STE24)
- MYRF (myelin regulatory factor)
- PTCH1 (patched 1)
- IMMP1L (inner mitochondrial membrane peptidase subunit 1)
- ATG4A (autophagy related 4A cysteine peptidase)
- PCSK7 (proprotein convertase subtilisin/kexin type 7)
- TLL1 (tolloid like 1)
- SPRTN (SprT-like N-terminal domain)
- HM13 (histocompatibility minor 13)
- MEP1A (meprin A subunit alpha)
- CTSH (cathepsin H)
- HJV (hemojuvelin BMP co-receptor)
- PIDD1 (p53-induced death domain protein 1)
- ATP23 (ATP23 metallopeptidase and ATP synthase assembly factor homolog)
- CTSG (cathepsin G)
- TYSND1 (trypsin like peroxisomal matrix peptidase 1)
- CPM (carboxypeptidase M)
- BMP1 (bone morphogenetic protein 1)
- PCSK9 (proprotein convertase subtilisin/kexin type 9)
- MYRFL (myelin regulatory factor like)
- ECE1 (endothelin converting enzyme 1)
- SPCS1 (signal peptidase complex subunit 1)
- TLL2 (tolloid like 2)
- CTSS (cathepsin S)
- F12 (coagulation factor XII)
- CASP1 (caspase 1)
- LGMN (legumain)
- MMEL1 (membrane metalloendopeptidase like 1)
- CASP6 (caspase 6)
- VSIR (V-set immunoregulatory receptor)
- AEBP1 (AE binding protein 1)
- MBTPS1 (membrane bound transcription factor peptidase, site 1)
- MMP16 (matrix metallopeptidase 16)
- SRGN (serglycin)
- RCE1 (Ras converting CAAX endopeptidase 1)
- APH1B (aph-1B gamma-secretase subunit)
- ADAMTS13 (ADAM metallopeptidase with thrombospondin type 1 motif 13)
- ASPRV1 (aspartic peptidase retroviral like 1)
- STOML2 (stomatin like 2)
- CPE (carboxypeptidase E)
- THBD (thrombomodulin)
- EEF1AKMT4-ECE2 (EEF1AKMT4-ECE2 readthrough)
- FURIN (furin, paired basic amino acid cleaving enzyme)
- IMMP2L (inner mitochondrial membrane peptidase subunit 2)
- YME1L1 (YME1 like 1 ATPase)
- MMP12 (matrix metallopeptidase 12)
- NCSTN (nicastrin)
- KLK6 (kallikrein related peptidase 6)
- CLN5 (CLN5 lysosomal BMP synthase)
- APH1A (aph-1A gamma-secretase subunit)
- KEL (Kell metallo-endopeptidase (Kell blood group))
- OMA1 (OMA1 zinc metallopeptidase)
- KLK1 (kallikrein 1)
- FXN (frataxin)
- DLC1 (DLC1 Rho GTPase activating protein)
- ECEL1 (endothelin converting enzyme like 1)
- SPCS2 (signal peptidase complex subunit 2)
- TMEM208 (transmembrane protein 208)
